Organism: Homo sapiens
Source: Gene Ontology annotations
Aspect: molecular function
Evidence codes: EXP inferred from experiment; IBA biological aspect of ancestor; IDA direct assay; IEA electronic annotation; ISS sequence or structural similarity; TAS traceable author statement

Genes annotated directly (7):
- CERS1 (ceramide synthase 1): enables, IDA PMID:17977534; IDA PMID:24782409; TAS; IEA; 2 more
- CERS2 (ceramide synthase 2): enables, IDA PMID:17977534; IDA PMID:18165233; EXP PMID:20937905; IDA PMID:29632068; 3 more
- CERS3 (ceramide synthase 3): enables, IDA PMID:17977534; IDA PMID:22038835; TAS; IEA; 2 more
- CERS4 (ceramide synthase 4): enables, IDA PMID:17977534; IDA PMID:29632068; IDA (has input fatty acyl-CoA(4-)) PMID:29632068; TAS; 3 more
- CERS5 (ceramide synthase 5): enables, IDA PMID:16951403; IDA PMID:29632068; IDA (has input sphinganine(1+); has input fatty acyl-CoA(4-)) PMID:29632068; TAS; 3 more
- CERS6 (ceramide synthase 6): enables, IDA PMID:17609214; IDA PMID:17977534; TAS; IEA; 1 more
- TLCD3B (TLC domain containing 3B): enables, IBA; IEA

GO term: sphingosine N-acyltransferase activity
Catalysis of the reaction: acyl-CoA + sphingosine = CoA + N-acylsphingosine.
Identifier: GO:0050291
Synonyms: ceramide synthase activity; dihydroceramide synthase activity
Parent terms: is a acyltransferase activity, transferring groups other than amino-acyl groups
